GEMIN4
Homo sapiens, miEAA, miRTarBase mature

microRNAs (53):
- hsa-miR-6854-5p
- hsa-miR-7106-5p
- hsa-miR-5690
- hsa-miR-331-3p
- hsa-miR-1228-3p
- hsa-miR-342-3p
- hsa-miR-3664-3p
- hsa-miR-6799-5p
- hsa-miR-30b-3p
- hsa-miR-1273h-5p
- hsa-miR-4433a-5p
- hsa-miR-149-3p
- hsa-miR-3689b-3p
- hsa-miR-6894-5p
- hsa-miR-512-5p
- hsa-miR-7977
- hsa-miR-8081
- hsa-miR-28-5p
- hsa-miR-4478
- hsa-miR-888-5p
- hsa-miR-7854-3p
- hsa-miR-4433b-5p
- hsa-miR-627-5p
- hsa-miR-6780a-5p
- hsa-miR-937-5p
- hsa-miR-1233-5p
- hsa-miR-6883-5p
- hsa-miR-6884-5p
- hsa-miR-4433a-3p
- hsa-miR-4728-5p
- hsa-miR-4768-3p
- hsa-miR-3689a-3p
- hsa-miR-6779-5p
- hsa-miR-6134
- hsa-miR-6778-5p
- hsa-miR-3929
- hsa-miR-6785-5p
- hsa-miR-510-5p
- hsa-miR-6715b-3p
- hsa-miR-4695-5p
- hsa-miR-6500-3p
- hsa-miR-485-5p
- hsa-miR-7162-3p
- hsa-miR-193b-3p
- hsa-miR-16-5p
- hsa-miR-7160-5p
- hsa-miR-665
- hsa-miR-4646-3p
- hsa-miR-484
- hsa-miR-371a-5p
- hsa-miR-6715a-3p
- hsa-miR-3614-5p
- hsa-miR-3689c
